Tuberculosis
Homo sapiens, DisGeNET, curated associations

UMLS: C0041296
Class: Disease or Syndrome

Associated genes (4):
- SLC11A1 (solute carrier family 11 member 1): score 0.60; CTD, ORPHANET; 1 papers
- TIRAP (TIR domain containing adaptor protein): score 0.38; CTD; 1 papers
- HP (haptoglobin): score 0.36; CTD; 1 papers
- CORO1A (coronin 1A): score 0.34; CTD; 1 papers
